Gene set: GOBP_NEGATIVE_REGULATION_OF_AMINO_ACID_METABOLIC_PROCESS
Species: Mus musculus
Database: MSigDB 2026.2.Mm, GO biological process
Description: negative regulation of amino acid metabolic process
Exact source: GO:0045763

Members (5):
Atcay, Gls, Oaz1, Atp2b4, Bckdk
